GO term: ribonucleoside-diphosphate reductase activity, thioredoxin disulfide as acceptor
Species: Xenopus tropicalis
Database: Gene Ontology annotations
Description: Catalysis of the reaction: 2'-deoxyribonucleoside diphosphate + thioredoxin disulfide + H2O = ribonucleoside diphosphate + thioredoxin. Thioredoxin disulfide is the oxidized form of thioredoxin.
Identifier: GO:0004748
Parent terms: is a ribonucleoside-diphosphate reductase activity
Aspect: molecular function
Evidence codes: IBA biological aspect of ancestor; IEA electronic annotation

Genes annotated directly: enables, IEA; IBA (4):
rrm2b rrm2.2 rrm1 rrm2
